# cell cycle (I) (M4.1)

Organism: Homo sapiens
Source: Blood transcription modules (Li and others, 2014)

Genes (145):
- SACK1D (scaffolding CK1 anchoring protein D)
- SPAG5 (sperm associated antigen 5)
- NUF2 (NUF2 component of NDC80 kinetochore complex)
- CHEK1 (checkpoint kinase 1)
- BIRC5 (baculoviral IAP repeat containing 5)
- POLE2 (DNA polymerase epsilon 2, accessory subunit)
- KIF20B (kinesin family member 20B)
- FOXM1 (forkhead box M1)
- BUB1 (BUB1 mitotic checkpoint serine/threonine kinase)
- OIP5 (Opa interacting protein 5)
- HJURP (Holliday junction recognition protein)
- KNL1 (kinetochore scaffold 1)
- NCAPD3 (non-SMC condensin II complex subunit D3)
- CDCA8 (cell division cycle associated 8)
- UHRF1 (ubiquitin like with PHD and ring finger domains 1)
- PBK (PDZ binding kinase)
- TYMS (thymidylate synthetase)
- CKS1B (CDC28 protein kinase regulatory subunit 1B)
- PTTG1 (PTTG1 regulator of sister chromatid separation, securin)
- TOP2A (DNA topoisomerase II alpha)
- E2F7 (E2F transcription factor 7)
- NCAPH (non-SMC condensin I complex subunit H)
- AURKA (aurora kinase A)
- PRC1 (protein regulator of cytokinesis 1)
- FANCI (FA complementation group I)
- NUSAP1 (nucleolar and spindle associated protein 1)
- MCM6 (minichromosome maintenance complex component 6)
- MELK (maternal embryonic leucine zipper kinase)
- CENPW (centromere protein W)
- FEN1 (flap structure-specific endonuclease 1)
- KIF23 (kinesin family member 23)
- CDCA5 (cell division cycle associated 5)
- SPC25 (SPC25 component of NDC80 kinetochore complex)
- CCNE2 (cyclin E2)
- HELLS (helicase, lymphoid specific)
- CENPK (centromere protein K)
- SKA1 (spindle and kinetochore associated complex subunit 1)
- GMNN (geminin DNA replication inhibitor)
- CDC20 (cell division cycle 20)
- RACGAP1 (Rac GTPase activating protein 1)
- TIPIN (TIMELESS interacting protein)
- KIF15 (kinesin family member 15)
- NCAPG2 (non-SMC condensin II complex subunit G2)
- BRIP1 (BRCA1 interacting DNA helicase 1)
- SPC24 (SPC24 component of NDC80 kinetochore complex)
- CENPN (centromere protein N)
- ZWINT (ZW10 interacting kinetochore protein)
- TPX2 (TPX2 microtubule nucleation factor)
- CENPF (centromere protein F)
- UBE2C (ubiquitin conjugating enzyme E2 C)
- STMN1 (stathmin 1)
- RRM2 (ribonucleotide reductase regulatory subunit M2)
- GINS1 (GINS complex subunit 1)
- CDC6 (cell division cycle 6)
- CCNA2 (cyclin A2)
- RAD54L (RAD54 like)
- AURKB (aurora kinase B)
- TTK (TTK protein kinase)
- PRKAR2B (protein kinase cAMP-dependent type II regulatory subunit beta)
- KIFC1 (kinesin family member C1)
- CKS2 (CDC28 protein kinase regulatory subunit 2)
- E2F2 (E2F transcription factor 2)
- SMC2 (structural maintenance of chromosomes 2)
- SKA3 (spindle and kinetochore associated complex subunit 3)
- CDC25A (cell division cycle 25A)
- CDKN3 (cyclin dependent kinase inhibitor 3)
- MYBL2 (MYB proto-oncogene like 2)
- PLK4 (polo like kinase 4)
- CENPH (centromere protein H)
- CCNB2 (cyclin B2)
- POLA1 (DNA polymerase alpha 1, catalytic subunit)
- BRCA1 (BRCA1 DNA repair associated)
- MCM10 (minichromosome maintenance 10 replication initiation factor)
- KIF2C (kinesin family member 2C)
- KIF18B (kinesin family member 18B)
- SMC4 (structural maintenance of chromosomes 4)
- RFC5 (replication factor C subunit 5)
- FBXO5 (F-box protein 5)
- KIF11 (kinesin family member 11)
- EXO1 (exonuclease 1)
- KIF20A (kinesin family member 20A)
- CDCA3 (cell division cycle associated 3)
- H2AX (H2A.X variant histone)
- KIF18A (kinesin family member 18A)
- NEK2 (NIMA related kinase 2)
- DLGAP5 (DLG associated protein 5)
- SPDL1 (spindle apparatus coiled-coil protein 1)
- CCNB1 (cyclin B1)
- CENPI (centromere protein I)
- POLA2 (DNA polymerase alpha 2, accessory subunit)
- SGO2 (shugoshin 2)
- CENPE (centromere protein E)
- CDC25C (cell division cycle 25C)
- PCNA (proliferating cell nuclear antigen)
- CHAF1B (chromatin assembly factor 1 subunit B)
- SUV39H2 (SUV39H2 histone lysine methyltransferase)
- DHFR (dihydrofolate reductase)
- TRIP13 (thyroid hormone receptor interactor 13)
- DNA2 (DNA replication helicase/nuclease 2)
- RFC3 (replication factor C subunit 3)
- MCM5 (minichromosome maintenance complex component 5)
- GPSM2 (G protein signaling modulator 2)
- RANBP1 (RAN binding protein 1)
- PLK1 (polo like kinase 1)
- DSCC1 (DNA replication and sister chromatid cohesion 1)
- ERCC6L (ERCC excision repair 6 like DNA helicase)
- ESPL1 (extra spindle pole bodies like 1, separase)
- FANCD2 (FA complementation group D2)
- ZWILCH (zwilch kinetochore protein)
- MKI67 (marker of proliferation Ki-67)
- KNTC1 (kinetochore associated 1)
- MCM2 (minichromosome maintenance complex component 2)
- BUB1B (BUB1 mitotic checkpoint serine/threonine kinase B)
- UBE2S (ubiquitin conjugating enzyme E2 S)
- CEP55 (centrosomal protein 55)
- PRIM1 (DNA primase subunit 1)
- DDIAS (DNA damage induced apoptosis suppressor)
- CDCA2 (cell division cycle associated 2)
- CDT1 (chromatin licensing and DNA replication factor 1)
- TACC3 (transforming acidic coiled-coil containing protein 3)
- TUBG1 (tubulin gamma 1)
- DTL (denticleless E3 ubiquitin protein ligase adapter)
- MCM4 (minichromosome maintenance complex component 4)
- MAD2L1 (mitotic arrest deficient 2 like 1)
- CENPS (centromere protein S)
- CENPU (centromere protein U)
- CDC45 (cell division cycle 45)
- CENPA (centromere protein A)
- CDK1 (cyclin dependent kinase 1)
- GINS2 (GINS complex subunit 2)
- CENPM (centromere protein M)
- ECT2 (epithelial cell transforming 2)
- RAD51 (RAD51 recombinase)
- TIMELESS (timeless circadian regulator)
- MND1 (meiotic nuclear divisions 1)
- CCNF (cyclin F)
- NCAPG (non-SMC condensin I complex subunit G)
- RFC4 (replication factor C subunit 4)
- DTYMK (deoxythymidylate kinase)
- E2F8 (E2F transcription factor 8)
- GINS4 (GINS complex subunit 4)
- CDC7 (cell division cycle 7)
- ANLN (anillin, actin binding protein)
- NDC80 (NDC80 kinetochore complex component)
- ASPM (assembly factor for spindle microtubules)
